# KPNA2

Organism: Homo sapiens
Source: miEAA, NPInter mature

microRNAs (94):
- hsa-miR-100-5p
- hsa-miR-101-3p
- hsa-miR-106a-3p
- hsa-miR-106b-3p
- hsa-miR-1276
- hsa-miR-1277-3p
- hsa-miR-1297
- hsa-miR-1303
- hsa-miR-130a-3p
- hsa-miR-139-3p
- hsa-miR-140-3p
- hsa-miR-144-3p
- hsa-miR-148a-3p
- hsa-miR-148b-3p
- hsa-miR-17-3p
- hsa-miR-181b-3p
- hsa-miR-187-3p
- hsa-miR-199a-3p
- hsa-miR-199b-3p
- hsa-miR-205-3p
- hsa-miR-208a-3p
- hsa-miR-208b-3p
- hsa-miR-20a-3p
- hsa-miR-20b-3p
- hsa-miR-21-3p
- hsa-miR-2116-3p
- hsa-miR-221-3p
- hsa-miR-222-3p
- hsa-miR-23a-3p
- hsa-miR-23b-3p
- hsa-miR-26a-2-3p
- hsa-miR-26b-3p
- hsa-miR-297
- hsa-miR-302a-3p
- hsa-miR-302b-3p
- hsa-miR-302c-3p
- hsa-miR-302d-3p
- hsa-miR-302e
- hsa-miR-3065-3p
- hsa-miR-30a-3p
- hsa-miR-30d-3p
- hsa-miR-30e-3p
- hsa-miR-3123
- hsa-miR-3129-5p
- hsa-miR-3168
- hsa-miR-32-3p
- hsa-miR-326
- hsa-miR-342-3p
- hsa-miR-372-3p
- hsa-miR-373-3p
- hsa-miR-376c-3p
- hsa-miR-411-3p
- hsa-miR-424-3p
- hsa-miR-4259
- hsa-miR-4261
- hsa-miR-4276
- hsa-miR-4277
- hsa-miR-4302
- hsa-miR-4311
- hsa-miR-4465
- hsa-miR-485-3p
- hsa-miR-493-3p
- hsa-miR-494-3p
- hsa-miR-495-3p
- hsa-miR-497-3p
- hsa-miR-498-5p
- hsa-miR-499a-3p
- hsa-miR-512-3p
- hsa-miR-519a-3p
- hsa-miR-519b-3p
- hsa-miR-519c-3p
- hsa-miR-519d-3p
- hsa-miR-520a-3p
- hsa-miR-520b-3p
- hsa-miR-520c-3p
- hsa-miR-520d-3p
- hsa-miR-520e-3p
- hsa-miR-520f-3p
- hsa-miR-526b-3p
- hsa-miR-539-5p
- hsa-miR-548l
- hsa-miR-548t-5p
- hsa-miR-548v
- hsa-miR-582-3p
- hsa-miR-583
- hsa-miR-589-3p
- hsa-miR-624-3p
- hsa-miR-641
- hsa-miR-654-3p
- hsa-miR-7-1-3p
- hsa-miR-7-2-3p
- hsa-miR-802
- hsa-miR-921
- hsa-miR-93-3p
